# glycine encephalopathy 2

Organism: Mus musculus
Source: Alliance of Genome Resources disease annotations
Evidence codes: IEA electronic annotation

A glycine encephalopathy that has material basis in homozygous or compound heterozygous mutation in the AMT gene, which encodes a member of the glycine cleavage system (protein T), on chromosome 3p21.

Associated genes (1):
- Amt (aminomethyltransferase): implicated via orthology, IEA based on AMT (Hsa)

Identifier: DOID:0061001
Synonyms: GCE2
Parent terms: is a glycine encephalopathy
